Organism: Bos taurus
Source: Gene Ontology annotations
Aspect: cellular component
Evidence codes: IBA biological aspect of ancestor; IEA electronic annotation; ISS sequence or structural similarity

Genes annotated directly (5):
- CASP4 (caspase 4, apoptosis-related cysteine peptidase): part of, ISS; IEA
- NLRP3 (NLR family pyrin domain containing 3): part of, ISS; IEA
- NLRP6 (NLR family pyrin domain containing 6): part of, IEA
- NLRP9 (NLR family pyrin domain containing 9): part of, IBA; ISS; IEA
- PYCARD (PYD and CARD domain containing): part of, IEA; ISS

Further genes annotated to more specific terms (5):
- NAIP (NLR family apoptosis inhibitory protein)
- NLRC4 (NLR family CARD domain containing 4)
- CASP1 (caspase 1)
- NLRP1 (NLR family pyrin domain containing 1)
- GSDMD (gasdermin D)

GO term: canonical inflammasome complex
A cytosolic protein complex that is capable of activating caspase-1.
Identifier: GO:0061702
Parent terms: is a protein-containing complex; part of cytosol
Child terms with annotated genes: IPAF inflammasome complex (3); NLRP1 inflammasome complex (3); NLRP3 inflammasome complex (5); AIM2 inflammasome complex (2); NLRP6 inflammasome complex (1)
